GO term: phospholipase C-activating serotonin receptor signaling pathway
Species: Rattus norvegicus
Database: Gene Ontology annotations
Description: A phospholipase C-activating receptor G protein-coupled receptor signaling pathway initiated by serotonin binding to its receptor on the surface of a target cell, and ending with the regulation of a downstream cellular process, e.g. transcription.
Identifier: GO:0007208
Parent terms: is a phospholipase C-activating G protein-coupled receptor signaling pathway; is a G protein-coupled serotonin receptor signaling pathway
Aspect: biological process
Evidence codes: IBA biological aspect of ancestor; IDA direct assay; IEA electronic annotation; ISO sequence orthology; ISS sequence or structural similarity

Genes annotated directly (6):
- Gnaq (G protein subunit alpha q): involved in, IEA; ISO
- Htr2c (5-hydroxytryptamine receptor 2C): involved in, IDA PMID:12435801; IBA; IEA; ISO
- Htr2a (5-hydroxytryptamine receptor 2A): involved in, IDA PMID:17010161; IBA; IEA; ISO
- Plcb3 (phospholipase C beta 3): involved in, ISO
- Htr2b (5-hydroxytryptamine receptor 2B): involved in, ISS; IBA; ISO
- Htr1b (5-hydroxytryptamine receptor 1B): involved in, ISO
